GO term: spindle pole centrosome
Species: Xenopus tropicalis
Database: Gene Ontology annotations
Description: A centrosome from which one pole of a mitotic or meiotic spindle is organized.
Identifier: GO:0031616
Parent terms: is a centrosome; part of spindle pole
Aspect: cellular component
Evidence codes: IBA biological aspect of ancestor; ISS sequence or structural similarity

Genes annotated directly (5):
- abraxas2 (abraxas 2, BRISC complex subunit): colocalizes with, ISS
- dlgap5 (discs large homolog associated protein 5): is active in, IBA
- nde1 (nudE neurodevelopment protein 1): located in, ISS
- spout1 (SPOUT domain containing methyltransferase 1): is active in, IBA
- tbccd1 (TBCC domain containing 1): is active in, IBA
